Relations of Homo sapiens LINC01139 in curated interaction databases, through Pathway Commons

LINC01139 interacts with EGFR (BioGRID) [PMID 26751287]; GPNMB (BioGRID) [PMID 26751287]; HIF1A (BioGRID) [PMID 26751287]; LRRK2 (BioGRID) [PMID 26751287]; PTK6 (BioGRID) [PMID 26751287].